# GO0033613 activating transcription factor binding

Organism: Homo sapiens
Source: miEAA, miRWalk GO mature

microRNAs (68):
- hsa-miR-24-3p
- hsa-miR-324-5p
- hsa-miR-96-5p
- hsa-miR-130a-3p
- hsa-miR-7-5p
- hsa-miR-155-5p
- hsa-miR-130b-5p
- hsa-miR-9-5p
- hsa-miR-373-3p
- hsa-miR-629-5p
- hsa-miR-671-5p
- hsa-miR-34b-5p
- hsa-miR-449a
- hsa-miR-181b-5p
- hsa-miR-652-3p
- hsa-miR-17-5p
- hsa-miR-124-3p
- hsa-miR-21-5p
- hsa-miR-150-5p
- hsa-miR-200a-3p
- hsa-miR-615-3p
- hsa-miR-194-5p
- hsa-miR-132-3p
- hsa-let-7b-5p
- hsa-miR-23b-3p
- hsa-miR-25-3p
- hsa-miR-19b-3p
- hsa-miR-375-3p
- hsa-miR-92a-3p
- hsa-miR-192-5p
- hsa-miR-215-5p
- hsa-miR-30a-5p
- hsa-miR-181d-5p
- hsa-miR-877-5p
- hsa-miR-193b-3p
- hsa-miR-30c-5p
- hsa-miR-30a-3p
- hsa-miR-130b-3p
- hsa-miR-766-3p
- hsa-let-7c-5p
- hsa-miR-200b-3p
- hsa-miR-200c-3p
- hsa-miR-320a-3p
- hsa-miR-26b-5p
- hsa-miR-22-3p
- hsa-miR-449b-5p
- hsa-miR-149-5p
- hsa-miR-99a-5p
- hsa-miR-140-5p
- hsa-miR-765
- hsa-miR-374a-5p
- hsa-miR-20a-5p
- hsa-miR-34c-5p
- hsa-miR-20b-5p
- hsa-miR-365a-3p
- hsa-let-7f-5p
- hsa-miR-484
- hsa-miR-197-3p
- hsa-miR-30e-5p
- hsa-miR-27b-3p
- hsa-miR-29b-3p
- hsa-miR-335-5p
- hsa-miR-223-3p
- hsa-miR-1-3p
- hsa-miR-182-5p
- hsa-miR-34a-5p
- hsa-miR-138-5p
- hsa-miR-429
